NANAOMYCIN
Homo sapiens, DGIdb

Targets (13):
- USP1 (ubiquitin specific peptidase 1): DTC
- PAX8 (paired box 8): DTC
- KDM4A (lysine demethylase 4A): DTC
- PLK1 (polo like kinase 1): DTC
- RACGAP1 (Rac GTPase activating protein 1): DTC
- HSP90AA1 (heat shock protein 90 alpha family class A member 1): DTC
- ATXN2 (ataxin 2): DTC
- POLI (DNA polymerase iota): DTC
- VDR (vitamin D receptor): DTC
- NFE2L2 (NFE2 like bZIP transcription factor 2): DTC
- POLH (DNA polymerase eta): DTC
- WRN (WRN RecQ like helicase): DTC
- IDH1 (isocitrate dehydrogenase (NADP(+)) 1): DTC
